cell proliferation variant
Caenorhabditis elegans, WormBase phenotype annotations

Any aberrancy in the processes that govern expansion of cell populations compared to control animals.

Identifier: WBPhenotype:0000171
Parent terms: is a cell development variant
Child terms with annotated genes: intestinal cell proliferation variant (2); cell proliferation increased (103); cell proliferation reduced (7)

Genes whose perturbation gives this phenotype (4):
- vrk-1 (Serine/threonine-protein kinase VRK1): (allele) WBPaper00049173
- ceh-31 (Homeobox protein ceh-31): (allele) WBPaper00032309
- C33D12.17 (ncRNA): (allele) WBPaper00032309
- cdc-25.1 (M-phase inducer phosphatase cdc-25.1): (allele) WBPaper00005131

Further genes annotated to more specific terms (109):
atg-7, bcas-2, bed-3, bud-31, C16C10.4, cacn-1, cbp-1, cdc-25.2, cdc-5L, cki-1, cmd-1, cul-1, cyn-11, ddx-15, ddx-23, eftu-2, egl-44, egl-46, emb-4, exc-7, gen-1, gpch-1, gut-2, hrpa-1, hrpc-1,
isy-1, let-363, let-858, lgg-3, lin-14, lin-23, lin-35, lsm-6, lsm-7, mag-1, mfap-1, mog-1, mog-2, mog-4, mog-5, mtr-4, npr-20, nssp-65, nst-1, pab-1, pabp-2, plrg-1, pop-1, prp-17, prp-18,
prp-19, prp-21, prp-3, prp-31, prp-38, prp-4, prp-40, prp-6, prp-8, prp-9, R10E11.13, rack-1, rbm-34, rbm-39, rbpl-1, repo-1, rnp-2, rnp-3, rnp-4, rnp-5, rsp-2, rsp-3, rsp-4, rsp-6, rsr-1,
rsr-2, ruvb-1, sap-49, sfa-1, sftb-1, skp-1, skr-1, skr-2, sluh-7, smg-1, snr-1, snr-2, snr-3, snr-4, snr-5, snr-6, snr-7, snrp-200, snrp-3, snrp-40.1, snrp-40.2, snu-13, snu-66, stip-1, syf-1,
syf-2, syf-3, T01B7.13, teg-4, top-1, uaf-2, ubl-5, usp-39, Y116A8C.50
